Disease: paranasal sinus benign neoplasm
Species: Danio rerio
Database: Alliance of Genome Resources disease annotations
Identifier: DOID:1350
Parent terms: is a respiratory system benign neoplasm; is a Paranasal Sinus Neoplasms
Evidence codes: IEA electronic annotation

Associated genes (7):
- anxa1c (annexin A1c): marker via orthology, IEA based on ANXA1 (Hsa)
- anxa1b (annexin A1b): marker via orthology, IEA based on ANXA1 (Hsa)
- anxa2b (annexin A2b): marker via orthology, IEA based on ANXA2 (Hsa)
- anxa1a (annexin A1a): marker via orthology, IEA based on ANXA1 (Hsa)
- anxa2a (annexin A2a): marker via orthology, IEA based on ANXA2 (Hsa)
- anxa1d (annexin A1d): marker via orthology, IEA based on ANXA1 (Hsa)
- tp53 (tumor protein p53): implicated via orthology, IEA based on TP53 (Hsa)
